ZNF652 (zinc finger protein 652)
Homo sapiens, ChEA3 tissue library, pancreas

Content: genes co-expressed with the factor in samples of this tissue

Co-expressed genes (300):
OFD1P17, KIAA0825, INTS6, ARIH1, IL5RA, GPLD1, PPIAL4G, SPATA6, RAD51AP1P1, CNR2, ABHD18, MIR9-1HG, PGBD4, ZNF876P, TPM4P1, MYO3B, KLLN, ZNF93, LILRA5, CDKL1, RP11-792A8.3, TTC39C, CTD-2538A21.1, SERAC1, RHD,
GAN, PPARA, DCUN1D3, GDPGP1, RPL5P14, AC019097.7, RP5-994D16.11, CNDP1, AICDA, PCNX2, TBR1, CSF2RA, MYADML, CD3G, SCRG1, RP11-503N18.5, OTUD4P1, ALG14, TNIP3, ZNF284, SRGAP2B, ZNF66, NDUFB4P2, ZNF254, RNASEH2B,
PPIL6, SULT1A1, FAM110D, SLC4A1, AKAP17BP, TMEM239, MS4A10, DR1, AC017078.1, YWHAZP3, SUZ12P1, MTND2P40, FAM76A, ERVFRD-1, ZBTB20, ANKUB1, ATP8A2P2, IBA57, RP11-93O17.2, SLC35G3, MARK2P8, CCNL2P1, PIAS2, ABC7-42418200C9.1, OR2H2,
RP11-114M5.1, CRB1, SYCP1, CCNDBP1, AC010733.5, ILF2P1, TIGIT, DPPA4, GCM1, EFR3B, OR7E21P, PDGFA, RPGRIP1, AC008686.1, KB-1980E6.2, EIF2S2P5, RP3-341D10.1, RP11-548N1.1, EMX2, SCUBE1, RPS2P45, CD47, BRD7P1, GPR85, RP11-474L11.5,
CMB9-14B22.1, CELF5, CTAGE12P, NIFKP4, ZNF100, MARVELD2, RP11-43P5.1, RP11-104C4.6, SDAD1P2, ZNF72BP, RP13-383K5.4, AC090453.1, MTND5P21, CTD-2062F14.2, KRTAP5-4, RPL7AP69, RP11-638L3.4, MTND1P14, RPL22P18, RP11-531F16.3, RP11-420K14.1, PRAMEF17, GPATCH2, RP11-349N19.2, DNAJB5P1,
MTHFD2P1, CTD-3233P19.8, ERHP1, ZNF92P2, SLC25A48, RP11-159K7.1, VN1R8P, EYA1, UBTFL9, UBE2NL, CDY7P, SHLD2P2, CTD-2299E8.1, RPS3AP46, DASS-23B5.1, MTATP8P2, RP11-480O10.2, RP5-928E24.4, RP11-266E8.2, RP11-66N5.2, HMGN1P14, RPL7AP64, PPM1N, SEC63P2, GBP1P1,
UBTFL11, RP5-964H19.2, OR7E55P, PPP1R12BP1, RP11-329N22.2, LMO3, UBE2HP1, RP3-455H14.1, RP11-1217F2.22, LARP1BP1, AC025263.3, RP11-307L3.2, ZNF736P11Y, ZNF268, GNAQP1, SYCP3, FUCA1P1, PPP1R2B, AK6P2, RP11-350G24.2, FARSBP1, RP11-534I8.1, RP11-703I16.3, HTATSF1P1, RP11-113I24.1,
VEZF1P1, RP11-382J24.2, GRM3, PSMC1P3, RP6-159A1.2, FGF8, MYOG, LYPD4, ZNF723, RPS5P7, AC091493.1, CYCSP35, MSX1, RP11-354K4.1, ZSWIM1, AC004386.4, WIF1, CDC42SE1, PRKN, OR8B5P, RP11-347H15.2, SDHCP4, BCDIN3D, AC073055.2, OR7E35P,
TRIM72, OR7E148P, MKRN5P, SALL3, TUBB4BP7, AC004938.5, TSPY5P, RP11-472B18.1, RP4-673D20.6, CT55, MTND4P13, NPM1P14, ERCC4, TMPRSS11B, TPT1P11, YWHAQP7, RP11-628J14.1, RP11-21G15.1, SENP2, IMPDH1P6, SYT14, RP11-631M6.3, KIAA1210, ADRB1, TCP11L1,
SHCBP1L, TNRC6B, ERBB4, DDX6P2, RP11-532L16.1, BROX, IFNL3P1, ENO4, AC073264.10, RP11-364M6.1, RHOXF2B, RP11-883G10.1, GDAP2, RP1-34L19.1, RPL23AP19, RP4-775C13.1, ZNF688, RPS20P35, HS3ST3B1, RP11-473P24.2, RP11-451G4.2, SLC13A1, SPMIP2, MTRNR2L4, RP11-608O8.2,
CCT8P1, RP11-309P22.1, TPT1P12, H2BC26, RAB12, RP6-191P20.3, CFAP53, CIBAR1P1, ZNF733P, ZNF519P3, HMGB3P14, NMD3P1, OPRK1, GTF2IRD2P1, RPL6P21, ZNF285, ZNF849P, TTLL5, ZNF107, PCDHB1, RP11-342F17.2, CCDC148, TDRD6, KXD1, CACNG2,
GON4L, NPM1P11, RP1-292B18.1, SCYL3, HNRNPA1P28, NAP1L1P2, RPL7P36, HNRNPA1P47, RP4-791C19.1, PAX1, RPS3AP5, HMGB3P5, RP11-188C12.2, RP11-494M8.1, ZNF680P1, ST13P3, LRRC37A, ZNF257, RP11-345I18.4, FGF18, PSG2, USF1, STAR, ZNF578, RP11-163G10.2
